Compound: RO0324694-000
Species: Homo sapiens
Database: Probes & Drugs

Targets (4):
- PSMC3 (proteasome 26S subunit, ATPase 3): inhibitor; biochemical pActivity 5.72
- AIFM1 (apoptosis inducing factor mitochondria associated 1): inhibitor; biochemical pActivity 5.78
- LCK (LCK proto-oncogene, Src family tyrosine kinase): biochemical pActivity 5.75
- ACOX1 (acyl-CoA oxidase 1): inhibitor; biochemical pActivity 5.78
